# vascular endothelial growth factor receptor signaling pathway

Organism: Xenopus laevis
Source: Gene Ontology annotations
Aspect: biological process
Evidence codes: IEA electronic annotation

The series of molecular signals initiated by a ligand binding to a vascular endothelial growth factor receptor (VEGFR) on the surface of the target cell, and ending with the regulation of a downstream cellular process, e.g. transcription.

Genes annotated directly: acts upstream of or within, IEA (4):
- kdr.L (kinase insert domain receptor L homeolog)
- flt1.S (fms-related tyrosine kinase 1 S homeolog)
- flt1.L (fms-related tyrosine kinase 1 L homeolog)
- kdr.S (kinase insert domain receptor S homeolog)

Identifier: GO:0048010
Synonyms: VEGF receptor signaling pathway; VEGF receptor signalling pathway; VEGFR signaling pathway
Parent terms: is a cell surface receptor protein tyrosine kinase signaling pathway
